Organism: Homo sapiens
Source: miEAA, miRTarBase mature

microRNAs (79):
- hsa-miR-519a-3p
- hsa-miR-33a-5p
- hsa-miR-518c-5p
- hsa-miR-607
- hsa-miR-302c-5p
- hsa-miR-6500-3p
- hsa-miR-4743-5p
- hsa-miR-20b-5p
- hsa-miR-1913
- hsa-miR-875-3p
- hsa-miR-1275
- hsa-miR-4749-3p
- hsa-miR-20a-5p
- hsa-miR-17-5p
- hsa-miR-4513
- hsa-miR-8073
- hsa-miR-106b-5p
- hsa-miR-6846-5p
- hsa-miR-4665-5p
- hsa-miR-324-3p
- hsa-miR-93-5p
- hsa-miR-6853-3p
- hsa-miR-4698
- hsa-miR-526b-3p
- hsa-miR-3148
- hsa-miR-4639-3p
- hsa-miR-30e-5p
- hsa-miR-539-5p
- hsa-miR-3117-5p
- hsa-miR-18a-3p
- hsa-miR-513c-3p
- hsa-miR-128-2-5p
- hsa-miR-136-5p
- hsa-miR-6128
- hsa-miR-8063
- hsa-miR-32-3p
- hsa-miR-3606-3p
- hsa-miR-6855-3p
- hsa-miR-3686
- hsa-miR-141-3p
- hsa-miR-513a-3p
- hsa-miR-6751-5p
- hsa-miR-3609
- hsa-miR-128-1-5p
- hsa-miR-6124
- hsa-miR-1299
- hsa-miR-30a-5p
- hsa-miR-30b-5p
- hsa-miR-4488
- hsa-miR-4254
- hsa-miR-6848-5p
- hsa-miR-7109-5p
- hsa-miR-6730-3p
- hsa-miR-519b-3p
- hsa-miR-4697-5p
- hsa-miR-1206
- hsa-miR-615-5p
- hsa-miR-200a-3p
- hsa-miR-210-5p
- hsa-miR-4668-3p
- hsa-miR-33b-5p
- hsa-miR-30d-5p
- hsa-miR-106a-5p
- hsa-miR-1237-5p
- hsa-miR-888-3p
- hsa-miR-519d-3p
- hsa-miR-6781-5p
- hsa-miR-3974
- hsa-miR-221-5p
- hsa-miR-1298-5p
- hsa-miR-139-3p
- hsa-miR-519c-3p
- hsa-miR-30c-5p
- hsa-miR-3690
- hsa-miR-4709-5p
- hsa-miR-548ah-5p
- hsa-miR-6780a-3p
- hsa-miR-6803-5p
- hsa-miR-4796-3p

microRNA set: CCDC71L
